Organism: Mus musculus
Source: miEAA, miRWalk GO mature

microRNAs (3):
mmu-miR-155-5p mmu-miR-297a-5p mmu-miR-34b-5p

microRNA set: GO0051861 glycolipid binding
